developmental and epileptic encephalopathy 71
Caenorhabditis elegans, Alliance of Genome Resources disease annotations

A developmental and epileptic encephalopathy characterized by early neonatal refractory seizures, respiratory failure, structural brain abnormalities and cerebral edema, with death within weeks after birth that has material basis in homozygous or compound heterozygous mutation in GLS on chromosome 2q32.2.

Identifier: DOID:0112207
Synonyms: DEE71; early infantile epileptic encephalopathy 71; EIEE71; glutaminase deficiency with neonatal epileptic encephalopathy
Parent terms: is a early infantile epileptic encephalopathy; is a autosomal recessive disease; is a developmental and epileptic encephalopathy; is a neonatal respiratory failure
Evidence codes: IEA electronic annotation

Associated genes (3):
- glna-3 (Putative glutaminase 3): implicated via orthology, IEA based on GLS (Hsa), Gls (Dme)
- glna-1 (glutaminase): implicated via orthology, IEA based on GLS (Hsa), Gls (Dme)
- glna-2 (Putative glutaminase 2;glutaminase): implicated via orthology, IEA based on GLS (Hsa), Gls (Dme)
